Organism: Gallus gallus
Source: Gene Ontology annotations
Aspect: biological process
Evidence codes: IEA electronic annotation

Genes annotated directly (3):
- CCDC84 (coiled-coil domain containing 84): involved in, IEA
- TMEM67 (transmembrane protein 67): involved in, IEA
- CCNF (cyclin F): involved in, IEA

Further genes annotated to more specific terms (6):
- CDK5RAP2 (CDK5 regulatory subunit associated protein 2)
- KAT2A (lysine acetyltransferase 2A)
- KAT2B (lysine acetyltransferase 2B)
- RBM14 (RNA binding motif protein 14)
- SAXO6 (stabilizer of axonemal microtubules 6)
- TRIM37 (tripartite motif containing 37)

GO term: negative regulation of centrosome duplication
Any process that decreases the frequency, rate or extent of centrosome duplication. Centrosome duplication is the replication of a centrosome, a structure comprised of a pair of centrioles and peri-centriolar material from which a microtubule spindle apparatus is organized.
Identifier: GO:0010826
Parent terms: is a regulation of centrosome duplication; is a negative regulation of centrosome cycle
Regulates: negatively regulates centrosome duplication
Child terms with annotated genes: negative regulation of centriole replication (6)
